Set: well
Species: Homo sapiens
Database: Harmonizome dataset GeneRIF Biological Term Annotations
Set type: biological term
Association: gene-biological term associations from literature-supported statements describing functions of genes
Measurement: association by literature curation

Genes (2336):
ROCK2, MTDH, PTGDR2, LITAF, BBS1, MMP10, FCGR3A, TYRP1, MYH9, TICAM1, INSM1, GZMB, IGF2, COP1, PLCB1, MKI67, STK11, MIR134, NOD2, HTR3D, S100A1, KCNQ1, OCA2, ADAM10, FCGBP,
MUC16, SLC34A3, CD274, NGFG, SCGB2A1, F11, MLH3, THBD, TLR9, GCK, MMS22L, CPT1A, ANK3, CRYBB1, SMARCA1, MDC1, IKZF2, SGK3, MAG, GLI2, DES, PENK, NLRC4, ZEB2, JUN,
TREM1, FGF10, TACR1, REG4, CXCL5, MIR34C, EPHB4, KCND3, ITGAV, CD6, APOA5, AQP1, TPM1, SLC18A3, SNRNP48, AIRE, ATP6V0C, CCL2, APEX1, PSMD4, ITGA3, TCL1A, MCM3, CDH17, TNIP2,
HLA-G, SAR1B, SLC39A7, ADHFE1, F13A1, GNAL, WFS1, HEXB, MYBPH, LIPH, OGT, TLE5, SLC6A3, EGR1, SIRT1, VNN1, LTA, RILP, GPR132, SGCA, GCLC, ELN, TPM3, C9orf72, OLFM4,
LRP6, DYRK1A, NEK2, ADIPOR1, TLR4, F2R, AQP5, MTHFR, BDNF, CFH, POLH, UCP1, LGALS1, LAMP1, MAPK8, CISD1, ACVRL1, HDAC3, ATL1, FMR1, FGFR3, RUNX2, CRYAB, CDK9, GRIA2,
MBNL1, IL4, SCN5A, VAMP1, CALCRL, IL12B, MSMB, SRGN, TBL1XR1, ALK, ERCC1, PATL1, MTFP1, SPG21, SERPINB8, STEAP1, KLK5, LCP1, ANGPT2, CBLB, AMH, TPM2, UTS2, HIF1A, DDB2,
CACNA1H, HBG2, PRKACA, IL17F, RPS3, SCN4A, RAB43, BCL11A, HBA2, MECP2, ARFGEF2, FMO3, CD63, ZFP36, XCL1, HRAS, SHH, DDX3X, CTTN, COTL1, MYH4, HBB, SLC24A4, AMBRA1, TF,
EXT2, PCSK9, CCND2, TNF, ATP7A, SNCA, ENTPD2, CKM, WEE1, CYP11A1, EDNRA, NBAS, CXCL9, GTF2IRD2, RYR1, AQP2, ABCB11, ANGPTL6, EIF5A2, MTOR, CAMP, TLN2, MIA2, MAZ, MYCT1,
DDX5, FGF8, CALR, HBFQTL4, CRISP3, HMGA1, PROZ, CSF1, KLRB1, NR3C1, CAPN3, WWC1, DLG5, PLA2G2A, PRL, DNASE1, CASS4, HGF, MYCN, PRG4, SPTBN1, AIP, ADH1C, FPR1, ITGAM,
SERPINC1, CAT, CCL22, PROC, DDX28, PRKAR2A, GADD45A, CIB1, SERPINA10, RHOB, PSEN2, LY6D, GBP1, L3MBTL2, EPO, CEBPB, TXNIP, FBXO32, COL1A1, PAWR, RUNX1, NR1H2, TFCP2, FLT3, NEO1,
HTT, NOL3, MBD4, NME1, SAP130, CXCR5, GREM2, SSTR2, BECN1, CUL3, CDX1, TLR5, CD207, MTNR1A, ANKRD13D, RHOD, GCH1, CDK8, INHBB, CDCA7, TSC1, MIR214, DUOX2, GLRX, CROT,
S100A4, IRF2, MPDZ, PARG, GNRHR, KMT2D, SFTPC, IFNB1, GNE, BLOC1S2, IRAK4, AQP3, LHX3, TRIM37, HSPB8, MIR122, NPC2, FLG, BCAR1, GABRA2, EPB42, GABARAP, CD27, HDAC5, COL17A1,
MIR196A1, PLA2G1B, CDC25C, MS4A2, IL5, MIR34B, TRPV2, BCL6, KIRREL2, LYL1, APOE, WHAMM, CD200, HSD11B2, CHEK2, KLRK1, AIF1, MMP1, KRT18, CABYR, ARRB1, ADIPOQ, INO80, RIPK1, MC1R,
BUB1B, GAST, EGFR, SARAF, DOK7, CHD1, FBXW7, FXYD3, IL23R, AGPAT2, PRC1, PRLR, SLC16A2, GCM1, MMAB, AKT1, FBN1, JUNB, MSR1, CDKN1A, MSRA, CHRM3, FGF23, B2M, SHOX,
NHLRC1, DEFA3, UCP2, MIR222, SP3, CADM1, PLA2G4A, CD247, CRHR1, CBFB, CCN2, CTSD, IFNA1, RCAN2, CANX, HTR3B, CYP2E1, USP20, SLC9A3, CHUK, DUSP12, RASSF1, MFN2, RASSF6, TNFSF11,
RER1, CCK, SCG5, CYP24A1, NEB, ARID1A, PDGFRB, SYTL1, EEA1, CDO1, TWIST1, NAMPT, LMNA, AKAP9, IDO1, GMNN, FXN, TGFA, NTHL1, LRP8, SPI1, MYBPC3, BTG1, NPC1, SAP30L,
MIR126, HPSE, SETD1A, GSTP1, ARF6, NR5A1, FOXJ1, ENG, LDOC1, TMEM106B, IL21, DDR1, EPM2A, ACAD9, ANXA1, CTSB, ADCYAP1R1, PDE3B, ERCC2, TSLP, MAP3K7, MAP2, CHRFAM7A, SPN, SLC8A3,
ORC1, MAL, PTGIR, SP100, RIPK3, CTCF, CCN5, CCN3, IL23A, CD44, CYP2C9, SNAP25, FTH1, PTCH1, GHSR, TGFBI, PRRC2A, SMARCA5, AQP10, RBMXL2, ITGA1, MIR708, ZBTB17, ARSA, DSG4,
FAM13A, COL18A1, GADD45G, EIF5A, PTK2, POU5F1, TLE4, KCNJ10, IL24, SFTPA2, CDK4, TGFBR2, HNRNPC, IL34, DSCC1, XPO1, ABCB1, HSDL1, POLB, FECH, SLCO2B1, RPRM, TRAPPC1, HGD, ANKRD30A,
SPINK5, TPP2, EGLN1, ACSS2, CSK, FZD7, RAD52, SMARCB1, DEPTOR, FAM3C, HAS1, RPS6KA1, FOXN1, SMOC2, RAB11A, IL1RN, HOXD13, WWTR1, CTSC, DDX39B, HMOX1, PTGER4, AHR, CAPN2, MUC2,
LMAN1, DKK3, RIGI, LHX6, ASPH, CYP19A1, ARHGAP1, TYMS, LAMTOR3, TNFRSF10B, ALDH1A1, PVR, RUNX3, ASS1, PSIP1, MSRB2, OPTN, MS4A1, TRPC3, PRDM16, GFER, DFFB, PTX3, CLCA2, RETN,
SFN, TCF7L2, FPR3, TPSAB1, NOD1, KCNJ15, SGK1, PRKAR1A, PLK3, GABRB2, HSP90B1, RALA, SOCS1, DAOA, HCN2, CCL3, MYH10, SPRY4, CLU, TNPO1, KRT17, YWHAE, CXCL1, LATS1, DAB2IP,
CSNK2B, TNFRSF17, BEST1, NR0B2, NTRK1, WASF2, TNFRSF8, ACLY, PRDX4, CXCL13, LIPC, TFAP2C, PLAG1, NRG1, ITGA5, HADH, IL15, PPIA, TNFRSF10A, GPER1, LNPEP, RBL2, CARD8, PCA3, COCH,
GSK3A, FCGR3B, TIE1, PNMT, PCBP2, MAT2A, CCNE2, LCN2, OPRM1, HTR1A, CD209, MIR378A, CARD14, STEAP2, SPAST, VPS13A, EWSR1, FUS, NCOA2, APOBEC3C, AGXT2, STX1A, HPS6, SLC27A4, IRS3P,
CD46, TLR8, HCN4, MUSK, MTHFD1, MEFV, BRD2, CCNE1, ATF6, DHFR, CHEK1, POLD3, CKS1B, TPMT, SCARB1, PLAUR, CBL, S100A11, EBAG9, FAS, TNC, TRPC1, MIR203A, DISC1, FABP7,
PGRMC1, IL31RA, SLC11A2, IRF9, CDC20, MIR499A, CCL5, TRAF3, GPX4, F2RL3, FHL1, HPRT1, NPVF, CKS2, RBPJ, TMEM8B, PXN, CCL15, BMP6, BTLA, NCOA1, SIAH2, MSLN, RARG, TRPS1,
CYP1A1, USP33, GRIA1, DKK4, NPY2R, SGPL1, BRCA2, TOMM40, MICA, NPPB, GH1, CD4, IKZF1, DEFA6, PRKDC, LRRTM3, BAP1, TNFRSF9, PIN4, AKAP1, NPFFR1, PTMA, TTN, NHERF2, IGF2BP3,
ORM1, CHMP3, RNF8, LPIN1, IL17B, C1QTNF1, GAMT, TTPA, NCOA3, APOO, SLC11A1, AP2M1, CEACAM1, SNTA1, UGT2B17, FGFR1, THADA, CDX2, DRD1, TBX5, MAGEA3, POLI, ACSL6, SCN1A, RNF186,
CLEC4M, SFRP2, CTCFL, BMP2, TPR, INPP4B, F10, TNNT2, KLK14, ST14, STAT5B, PPP1R14B, NKIRAS2, LLGL1, RELA, SLC26A3, LMF1, PALLD, APOA4, BIN1, RELB, TRIT1, ERBB2, CCL20, RASA1,
APLNR, SOD2, MAPK14, ZEB1, GRM5, STARD4, PLD1, CP, NOX4, HAVCR2, SLC22A2, FADS1, FOXE1, RNASEH1, CXCL14, AIPL1, PITX3, DDX39A, GCG, ADA, KMT2A, SHCBP1, CD163, RAD51, SMN1,
A2M, SOX1, NEDD4L, XIAP, KCND2, HLA-DQB1, GSTO1, PTH1R, ADM, TMSB10, MYD88, LHCGR, CDH2, MIR34A, TOR1A, ABHD16A, IL20RB, CEBPD, ENPP2, SLC12A2, RAB38, SUMO4, GRIN1, PDZK1, RPS6KB1,
SLC1A1, ZNF217, VCL, CGA, ESR2, RNASE1, MACC1, MIR221, SOSTDC1, BTRC, CASP3, APLN, MMP2, IL7, RUNX1T1, PKDCC, DEFB103B, UGT1A1, KLRC1, PRKAA2, HTL, CRP, UBE2N, NTN1, CXCR4,
HPGD, SLC7A5, LEPR, CD36, PCNP, PPM1D, IGHV3-21, PIK3CB, DICER1, PRKAR2B, CCR7, TGFBR1, NHERF1, BANF1, CXCL12, CASP10, TMSB15A, SMARCA4, KLF4, APOBEC3G, CSTF2, FOSL1, C4B, TTR, ARG2,
RNF7, TRAPPC4, C1R, ABCC2, DEFB4A, C1QBP, SLC28A3, CDH13, ZPR1, PAK1, SBDS, NAT2, ELF3, IL2RB, TEC, SLC16A4, C3, OSMR, IMPDH2, MIR200C, CACNA2D3, LEP, NUCB2, COL4A2, CHRNA3,
NAT1, CYP1B1, IL6, KRIT1, SREBF2, BMI1, CYP26A1, MMUT, BCS1L, CD40, HSPB1, POMT1, HLA-C, MMP8, EPHA10, DOHH, ADIPOR2, SLC45A2, CTNNB1, CYP2D6, PDK4, ATM, EGF, F3, CCL4,
RIPK4, VCAM1, TLR1, SLITRK6, DAXX, AGTR1, HLA-E, HSPB6, TIAM1, KIF21A, NECTIN4, SLC22A8, BTG2, APH1B, ITPA, HSD17B10, PIGF, DCX, VCP, NPY, BLM, CES1, HLA-DRB3, UMOD, SAA1,
PDPN, IGF1R, UGT1A4, CAMK4, MCL1, CDH11, H2BC8, EDAR, NRP1, ERBB4, PKD1, KCNA2, UGT1A7, ICAM1, CSE1L, EI24, TOPBP1, COL1A2, CRH, GDF15, ABL1, ADRA1B, PTH, CHI3L1, NFIA,
CD38, MELTF, EPHX2, SULT1E1, UTS2R, PLAU, HNRNPH2, NR4A1, LGR4, RARRES2, TGM2, TOP2A, PTGS1, POLQ, NCAM1, NFKBIA, BAIAP2, EDN1, DEFA5, IL2RA, PROM1, CALCA, DAPK1, MACROH2A1, AZF1,
IL1B, CELF1, RAB5A, GRK5, ARL2, UQCRFS1, FCAR, SCO1, TNFRSF6B, GLI1, SI, WNK1, TBL1X, KL, GP6, MUC4, NUDC, ADAM15, MUC5AC, DNAJB4, CARTPT, NFATC1, LYN, PKP1, TCF12,
LARS2, SWAP70, UEVLD, CAP1, APOBEC3H, TG, NFE2L1, PBK, BMPR1B, LPP, FGFR2, EZH2, TIMP2, TNNI3, KNG1, E2F1, NTSR1, SCNN1B, SKOR2, BCL2L13, TPH1, NR4A2, TEK, STAT3, KAT8,
NF1, DPYD, EFNB1, NUMB, L1CAM, GNAQ, AGTR2, IFIT5, ATP7B, HEY1, OPN5, PAX3, PYY, NEFH, NOTCH2, ALOX5, PAK2, PRKCZ, SACK1G, KCTD11, NOTCH1, WAPL, PCSK1, SLC26A4, GRM1,
SPTAN1, KAT2A, CYP46A1, KRT7, ADCY2, TARDBP, IGF1, CRYAA, PAK3, NEIL3, CD99, DLX4, BNIP3, ALDH16A1, PRRT2, TDP1, SHC1, RXRG, CHGB, PNPLA3, HTRA1, MALT1, KCNIP1, TNFSF15, SFTPD,
RFK, PIM2, CD24, BACE1, HSF2, EXT1, YAP1, PON1, CHD8, XPC, IL15RA, CEBPA, SMARCE1, SERBP1, IRS1, CYP11B2, GIP, CORT, SLCO1B1, CYP11B1, ARFGEF1, DKK1, DPP4, KDM5C, MAOB,
F9, HRH1, OXT, MPO, TH, KDR, SCN2A, SP1, TYK2, IL17A, SLC2A1, CYP2A6, ACE, FTO, HOXA9, KCNMB2, FKBP10, GNAI2, MIR149, FCGR2A, NRP2, F2RL1, AKT3, SELENOS, MAGEA1,
UNC5C, EXOC7, CXCL16, ANGPT1, GJA1, HNF1B, IGHE, ILK, DOK2, PTEN, HLA-A, HVCN1, ADD1, MMP14, PAPPA2, MUC5B, KIT, TRIM5, CCL18, MIR145, HTR2A, HNRNPA1, TP53, FGFR4, HFE,
CRTAM, HTR3E, PTTG1IP, CD40LG, CD47, WDR62, ACHE, KISS1, COL4A1, HAX1, CLTA, NCSTN, MIF, PECAM1, RNF168, FOXL2, AGK, NEDD4, RPL13A, CFLAR, SKP2, TRPA1, MCM10, POSTN, UCN2,
CNR2, CUX1, KITLG, MYB, TIMP1, GJA5, TUBA1B, DERL1, H4C16, NDE1, CYP17A1, KIR3DL1, ROR1, CEACAM5, NCOR2, EEF1A1, XPNPEP2, CDK1, CDH5, XRCC6, IREB2, CLEC1A, UCN, CLN3, RGS3,
HBFQTL2, MDM2, LATS2, DSCAM, PSMA3, ANKK1, NCOR1, GHRH, SESN2, HP, RAF1, GSK3B, APAF1, ATR, PEG10, SLC22A1, PLCG2, TOP1, PON2, AR, NF2, NRIP1, PML, NRAS, KLRD1,
HMGB1, P2RX7, FYN, SLC16A10, CENPB, NOS3, OVGP1, NR0B1, POLG, SFTPA1, CSTF2T, JAK2, COL4A5, TRIM63, ARHGAP15, SERPINI1, MAOA, BIRC2, TNFRSF11B, ANO7, PATZ1, MMP13, STAT1, SOX18, SLC30A8,
CADM4, ZNF804A, SLAMF6, AKR1B1, SRD5A2, ANG, CTNND1, PARK7, GEMIN2, HTR3C, RB1, GNRH2, L3MBTL1, SLC29A3, SLC8A2, PPARGC1B, TYR, BCR, DUSP23, ITGAE, IKBKG, SLC9A1, DOCK2, MBOAT4, PMCH,
MGMT, CSN3, PHEX, TGS1, ERG, DYSF, KRT13, DTNBP1, IGL, PIKFYVE, PDGFRA, NOG, MAVS, GATA6, PIM1, CXXC1, PCNA, TP73, CTSA, PRF1, PPP2R1B, TNFRSF4, CD9, POLL, CDH8,
AGPAT3, F7, SLC6A9, SLC2A4, INHBA, IL11RA, CD3D, CREBBP, EIF4E2, CD28, APOL1, SIRPA, GLI3, CDH3, PAX9, WDR5, PF4V1, PTPN6, FPR2, SOX9, IL13, TYMP, PICALM, SOD3, SELE,
TPTE2, FLT4, SRC, TWNK, SERPINE1, CD34, COL2A1, PROS1, TGFB1, ALYREF, AVPR2, TMPRSS2, ARL6IP5, HBEGF, PROM2, PDGFD, ID3, ABCC5, ZBP1, TPCN2, SLC8A1, SERPINB5, MIR141, MIR494, CYP2B6,
MIR208A, TGFB3, PTX4, NEWENTRY, NMU, ERAS, E2F4, NUP153, PRKCQ, RAC1, KCNIP2, MAGED1, VTRNA2-1, TFRC, IGFBP2, HIF1AN, IAPP, THAP1, MAPT, RP1, PLG, DPYSL2, HES7, UHRF1, CD68,
BMPR2, GSTA4, PAF1, FOXM1, POMT2, AOC3, CALCOCO2, RHOBTB3, PAG1, FCGRT, DCLK1, HES1, CYB561, TBX21, FOXG1, NR2E3, ITGA2B, NGFR, RXRA, BAG6, ELAVL1, SDC1, GPX1, PARP1, RANBP1,
PTPN22, CASR, REST, UBASH3B, PGR, RET, NR3C2, SLC46A1, ATOH7, TLR7, CX3CL1, SFRP4, GHRL, GPC3, VEGFC, PINX1, EPHX1, MLH1, TUBB3, CYP3A4, STIM1, THBS1, AGR2, IKBKE, TUBB2A,
C4BPA, PSEN1, MIRLET7B, PTK2B, KLK11, H19, H3-4, HOXB5, EFNB2, CCNG1, HAS3, TRIM22, GCKR, IQGAP1, NCF1, MCM2, ADPRH, EZR, FGB, EPHA3, FUBP1, DYNC1H1, GUCA2A, ACACA, C1QA,
CASP7, IFNG, HBA1, IDH2, CTF1, HMMR, FRA11A, HADHAP1, ATP1A1, HID1, IL27, CD1D, NFKB1, IL6ST, SNAP23, ATF2, BIRC5, ACTN2, LRRK2, CHTF8, IDE, UBE2I, IL32, NPM1, FKBP5,
CBR1, PDX1, PRPF31, MYBPC1, SYK, RNASEK, CST3, STOM, CTSG, RAD17, S100A2, ATXN7, IL10, ALB, PPARG, BCL2L11, STAR, TNFRSF1A, KIF1B, MIR96, SUGT1, MPST, HLA-DRB1, SASH1, EPOR,
TACSTD2, ROR2, LOX, BDKRB2, GNAS, IGFBP3, ATRX, SCG3, GRIA3, TLR2, MLXIPL, HBZ, MAT1A, GAD1, ST13, CCL11, NTRK2, TCF3, ABO, ATXN3, MEIS1, B3GAT3, MSH2, RALB, SMAD3,
GUCY2D, RBP4, WT1, DBI, SLC40A1, HSPD1, CA14, ATOX1, ZDHHC19, LILRA4, AHSG, GUCY1B1, GUCY1A2, IRAK1, FILIP1, TACC3, SLC17A5, C1QTNF12, AGGF1, KCNJ11, SNCB, CCR2, IFRD1, MIR2909, LPCAT2,
SAMHD1, ADORA2A, SIRT6, MME, PPARD, FUBP3, ALG2, SLIT2, DIRAS3, CD52, LIMK1, SOD1, CD14, SRSF1, LEPQTL1, PLA2G15, MX1, BAZ1B, CD70, PLK1, HHIP, PKD2, DUSP2, IL33R, SPHK1,
CDK6, SPRY2, MSH3, VEGFD, ROCK1, FOXA1, MMP9, DNMT3L, FRAT1, DNA2, KLF14, WNT1, MAP3K8, SETD2, DLG2, MIR206, IL6R, SOX10, ESR1, ZMPSTE24, FCGR2B, HSPA1A, NAIP, TLN1, SUMF1,
ANXA5, SNAI1, SLC34A1, PROK1, DEFB1, S100B, SNU13, AGT, SLC10A2, KCNJ5, SRSF3, PON3, DEK, FOXP2, ZIC1, VASP, EPAS1, PREP, VWA5A, CHRNA6, NES, NCF2, HNRNPK, HDAC1, LALBA,
EMILIN1, F2, PIN1, GNMT, RAP1B, KDM6A, MIR133B, CASP4, MIR874, HCN1, STUB1, CHRNB4, CYFIP2, HPN, ERN1, P2RX3, ANTXR2, FGF21, HHEX, CYP2J2, RBM5, PPM1B, MERTK, FURIN, FOLR1,
SYMPK, VDR, PRKAR1B, SCRG1, PRKCE, VPS4A, CAMK2G, RRM1, DBH, SEPTIN4, MAP2K2, CAPN1, EPPIN, HSP90AA1, APH1A, PER3, NUP62, KIF23, IL11, MFGE8, PLD2, COL4A4, LBP, BSCL2, IFN1@,
NDEL1, SOX2, CASP2, SMARCA2, INSR, SMAD4, UNC119, WARS1, FCER1G, APP, IL1A, MEN1, XYLT2, POLK, HMGCR, MYH14, BLNK, MBP, F8, SCRIB, NPY1R, SLURP1, VDAC1, RNPS1, PIAS4,
CD81, MMP7, MAP2K4, ING3, KCNIP3, PKLR, BST2, HSPA5, WWP1, ARRB2, BTN1A1, KCNA5, PPARA, AKR1B10, SOX2-OT, GABRA6, NPY5R, GAPDH, CCL17, NIN, TXN, TNFSF13, BRAF, CASP9, CDC25B,
SOCS3, DEFA1, RPGR, APCS, MASP2, VKORC1, UBA7, DDX17, LPA, PDE8B, SMAD7, CYP3A5, IRF7, FOXP3, ROGDI, MIR1-1, APOD, EIF4B, KCNB1, GJB2, YY1, PNP, MGAT5, IDH1, GSTA1,
ISG15, RORA, YWHAQ, ITGB2, RDH10, CXCR3, SREBF1, TLX1, XRCC3, PRKD2, POMC, GK, BCL2L1, PDCD4, NEFL, LAMC2, S100A9, BAZ1A, VCAN, KIF5B, INHBE, NDUFS3, MUTYH, DIO1, SLC15A2,
NFE2L2, EPCAM, KCNJ2, GAD2, SULF1, HSPB7, ADCYAP1, DCC, ITGB3, LLGL2, PTPN11, GRIA4, GATA1, NRTN, RDH5, MAFA, C5AR1, OTSC1, APOH, TUBG1, PRKAA1, PPIE, DOCK9, THY1, MIR29A,
GDF5, ANKRD13B, SSTR5, NEUROD1, DRD2, SRF, PDE4D, MB, ADAM9, TCOF1, MIRLET7A1, TJP1, LTF, FGF9, LPL, FGA, IFNL3, DEFB103A, HOXA@, PTGER2, HDAC6, HTR3A, EIF3F, FGF2, XDH,
CXCL8, CDCP1, TRPV1, TNFSF13B, HAUS7, OXTR, ID2, RPLP0, SFRP1, NFIX, TRAF6, CACNA1C, PLAGL2, HABP2, PTPRC, TRPC5, POLD4, RP2, GNB3, CCR5, ADAM22, ACE2, TNFSF9, EP300, DST,
CRLF2, DUOX1, PKM, LOXL1, UGT2B7, CDA, PRKCA, CHRNA4, CHD7, CR1, OPRK1, IL3, ANKRD13A, MAP2K1, SORT1, CHRNA5, MAPK7, REL, PTHLH, MOG, MIR146B, RRM2B, ALPP, FASLG, TNFRSF1B,
UHRF2, CLRN1, CD160, HDAC2, SRCIN1, CALB2, ITGB1, C1QB, EDNRB, CYP2C19, PLA2G7, LGALS3, SAP30, G6PD, FOS, CLDN4, KRAS, DSG1, CETP, FOXC2, MTA1, GCNT2, MIR155, MICB, UCN3,
PLS3, H2AX, APOA1, COX7A1, ORAI1, GRN, CA2, JAM3, COL11A1, YWHAG, SLC6A4, HTR7, TMBIM6, TRAF4, RPS19BP1, MRPL37, KDM8, CHRNA7, EEF2K, SLC16A11, TERC, BAX, DERL2, RABAC1, GTF2I,
TYROBP, CCR3, GPX2, BMAL1, MIR148B, CES2, RLN1, PMAIP1, ETS2, BMP4, FAAH, PPP1R1B, SLC39A14, CASP8AP2, LIMS1, KCNH2, JAG1, MCPH1, MUC1, VWF, SLC26A9, CREB1, FBXO6, SELPLG, STARD13,
PLIN1, TPP1, WRN, PCSK2, HIC1, APOBEC3F, OFD1, JPH2, BRCA1, LRRC42, PPP2R5A, PRKCD, SLC2A5, SMAD2, SLC17A7, VPS13B, LDLR, CUL5, ECT2, TNFRSF13B, CHRM1, OCIAD2, CEACAM6, LAG3, FGG,
BSG, PRM1, SLC1A2, CCKBR, BST1, STX6, TOP1MT, GSTM1, CGB7, CDH1, PHF21A, TMEM132D, WNT16, GRK2, SETX, IL20, CHTF18, NLRP3, CBX5, AHSP, PKMYT1, CNTN2, RACGAP1, SSB, TMSB15B,
TFAM, MLLT10, OGG1, SPAG9, HSPA8, ADAMTSL3, CXCL10, BIRC7, RHO, DVL3, FXYD2, NCOA4, LIPG, ADAM17, CNTRL, DMD, ADH1B, WNT5A, PITX2, BMPR1A, RYR2, SP2, SORL1, IRF4, SLC1A3,
BMX, CYP1A2, RRM2, DFFA, IL12A, RARA, HES5, PRM2, GSN, FLI1, CTLA4, IL2, CRIPTO, TNFRSF11A, AURKA, SLC5A1, INS, SIRT2, CFL1, PIK3CA, HNRNPA2B1, NPY4R, CLDN1, ERBB3, TLR3,
PHB1, SEPTIN7, USP11, FHIT, FN1, ABCA1, CSNK2A1, IRF3, JAG2, CD200R1, FLNA, POU1F1, NFE2, RHOA, ESRRG, MARCHF1, PLCG1, HMGA2, CLDN7, CYP2F1, TRA2B, HTR4, IL18, NOS2, ADRA1A,
IGK, AS3MT, PPP1R13L, STAT5A, C1QC, CDKN2B, BAD, IDH3G, CAV1, FLT1, TRA, CEBPE, CMKLR1, GLUL, PAX8, CDKN1B, MIR21, LPAR2, OGA, ALDH2, TRAF2, NPPA, MIR28, PAX6, COPS2,
BANP, CCAR2, AMBP, IL18R1, HAS2, GEM, ALOX15B, SLC16A7, NQO1, CUL1, AVPR1A, CD3E, IL2RG, CSF3, CYSLTR2, GSTT1, CA9, COLEC11, PARD6A, TGFB2, JAK3, KCNMB4, ACO1, MAD2L1, SELL,
NR1H3, CDC42, TNFSF10, SPP1, FHOD1, CLIC1, CARD9, NPHS1, TNFSF14, HTR2C, GJA4, CD22, ATP1A2, NUP35, CHMP2B, BAK1, TAC1, MYC, CD82, F13B, TNFAIP3, CDKN1C, SEMA3A, FZD5, IFIH1,
F5, PRMT3, ACKR3, ADRB2, VTN, IFNAR1, PLSCR1, OSM, AHCY, MET, ID1, BCL11B, GREM1, TRIB3, TFPI, MTNR1B, TERT, EIF3A, SLC16A1, SLC26A6, FOLH1, DMP1, PRSS2, APC, CYP27A1,
AFP, PLEKHA7, MIR205, GC, ITGA2, PPP2R5C, CAPZA3, FLT3LG, ADAR, DCSTAMP, PRNP, ANXA7, GNA11, ABCG2, GLMP, CDKN2A, GZMM, ENPP1, ITPR2, EMSY, TFAP2A, FANCD2, TDP2, DMPK, CNR1,
BMP7, RARB, HLA-B, MYH2, PGF, RBL1, EMD, PREX1, TET2, ACTN3, ABCA3, WASL, SLC28A2, MIR31, CCR6, CD74, COMT, OTX2, SERPING1, CHRM2, MAPK3, PTGES, EPHA2, MIR26A1, TNS2,
PTGS2, AURKB, XRCC1, MSX1, MT-TM, BGLAP, CCNB1, MASP1, ANO1, FFAR2, LGMN, MMP3, HNF4A, SERPINA1, PPFIA1, CCL27, DCD, AGER, SPINK1, PIBF1, DROSHA, BCL2L2, ANTXR1, CLPP, PMEPA1,
SPOP, AHRR, DHPS, RAN, NODAL, PRSS8, SERPINB4, WNT3A, FCN1, PELI2, VIL1, STIL, KRT19, TPH2, IRF6, PLP1, FANCG, BRK1, STS, PTPN1, PF4, MBL2, SCD, DUSP10, ITGB4,
CCND1, RAC2, CDK2, CXCR2, CLTC, TAP1, RNASE7, HSPA4, ABCC8, XBP1, VIPR1, ENO2, IL33, PTGDS, CREG1, RNASE3, TBX3, HNF1A, ARHGEF7, CFTR, TBCC, CYP2A13, NFKB2, VPS4B, FCER2,
PLAGL1, CRK, ATF4, MAPK1, SOX17, PEX5, CYP27B1, CCN1, CGAS, CYLD, NBN, TMSB4X, CCNA2, BCL2, ACTA1, JMJD6, CYP21A2, MIR17, PLEC, TFPI2, TIMP3, GM2A, ELF5, MIR146A, STRAP,
AICDA, APOB, KLF2, PRKN, KCNQ4, CERK, POT1, DPF3, ABCA4, COX17, PRDX2, RSPO1, SLC4A2, MCOLN2, DOT1L, NOS1, GNRH1, FOLR2, HYOU1, UTF1, VEGFA, PRKCB, CCL24, ARG1, IKBKB,
UPB1, FCGR1A, CPO, NCK1, PIK3CG, S100P, CYBA, CTNNBIP1, AOX1, SNAI2, TP63
